Cell type: Osteoblasts, Embryos
Species: Mus musculus
Database: singleCellBase
Papers: Erythromyeloid progenitors give rise to a population of osteoclasts that contribute to bone homeostasis and repair
Tissue: Embryos

Markers, PMID 31907410 (5):
- Atp6v0d2 (ATPase, H+ transporting, lysosomal V0 subunit D2)
- Ctsk (cathepsin K)
- Dcstamp (dendrocyte expressed seven transmembrane protein)
- Mmp9 (matrix metallopeptidase 9)
- Ocstamp (osteoclast stimulatory transmembrane protein)

Markers, PMID 31907410 (5):
Atp6v0d2 Ctsk Dcstamp Mmp9 Ocstamp
